PPP1CA (protein phosphatase 1 catalytic subunit alpha)
Homo sapiens, ChIP-Atlas target genes

Method: ChIP-seq peaks within 1 kb of the transcription start site, averaged over public experiments; at most 1,000 genes are listed

Genes ranked by mean peak score (61):
FAM86B1 CIC H4C8 SPATC1L H2BC11 H2AC11 H2BC5 MTRNR2L2 VMAC NDUFA11 TOMM40 TSPOAP1 HNRNPA2B1 CBX3 OARD1 NFYA H4C15 H4C14 UFD1 CDC45 H4C4 TP53I3 SERPINI1 PDCD10 H4C11
H3C15 H3C14 H2AC19 H2AC18 SRGAP2C RUMY2 ATP8B3 RBM15 H4C5 PRPF40A ARL6IP6 TP53TG3F TP53TG3E LOC102723655 ZSCAN31 RUMY3 RPL7 RDH10 G3BP1 SRGAP2 RUMY1 PRDM10 KHSRP SERBP1 SRGAP2B
RUMY4 H4C12 GGPS1 ARID4B HNRNPL SIVA1 H4C3 ZBTB37 HBP1 OXSR1 CENPN
